Calcium-activated potassium channel KCa5.1 (KCNU1)
Therapeutic Target Database, literature-reported target

Gene: KCNU1
Synonyms: Slowpoke homolog 3; SLO3; Potassium channel subfamily U member 1; KCa5; KCNMC1; KCNMA3; Calcium-activated potassium channel, subfamily M subunit alpha-3; Calcium-activated potassium channel subunit alpha-3
Class: Voltage-gated ion channel
Function: Testis-specific potassium channel activated by both intracellular pH and membrane voltage that mediates export of K(+). May represent the primary spermatozoan K(+) current. In contrast to KCNMA1/SLO1, it is not activated by Ca(2+) or Mg(2+). Critical for fertility. May play an important role in sperm osmoregulation required for the acquisition of normal morphology and motility when faced with osmotic challenges, such as those experienced after mixing with seminal fluid and entry into the vagina.

Drugs by highest clinical status
Investigative: iberiotoxin (inhibitor); [14C]TEA (blocker (channel blocker))
